Organism: Homo sapiens
Source: Gene Ontology annotations
Aspect: molecular function
Evidence codes: IEA electronic annotation

Genes annotated directly (1):
- F11 (coagulation factor XI): enables, IEA

GO term: serine-type aminopeptidase activity
Catalysis of the hydrolysis of a single N-terminal amino acid residue from a polypeptide chain by a catalytic mechanism that involves a catalytic triad consisting of a serine nucleophile that is activated by a proton relay involving an acidic residue (e.g. aspartate or glutamate) and a basic residue (usually histidine).
Identifier: GO:0070009
Parent terms: is a aminopeptidase activity; is a serine-type exopeptidase activity
